Set: Cancer Cell Brain Human
Species: Homo sapiens
Database: Enrichr library CellMarker 2024
Set type: marker genes of a cell type
Resource: http://bio-bigdata.hrbmu.edu.cn/CellMarker/

Genes (39):
- TP53 (tumor protein p53)
- EGFR (epidermal growth factor receptor)
- POU5F1 (POU class 5 homeobox 1)
- TUBB2B (tubulin beta 2B class IIb)
- NRAS (NRAS proto-oncogene, GTPase)
- VIM (vimentin)
- PMEL (premelanosome protein)
- GPM6A (glycoprotein M6A)
- PIK3R1 (phosphoinositide-3-kinase regulatory subunit 1)
- GFAP (glial fibrillary acidic protein)
- PARP1 (poly(ADP-ribose) polymerase 1)
- DLX1 (distal-less homeobox 1)
- CD276 (CD276 molecule)
- COL1A2 (collagen type I alpha 2 chain)
- TUBA1A (tubulin alpha 1a)
- KLRB1 (killer cell lectin like receptor B1)
- TERT (telomerase reverse transcriptase)
- SOX2 (SRY-box transcription factor 2)
- BRAF (B-Raf proto-oncogene, serine/threonine kinase)
- BCAN (brevican)
- MBTPS2 (membrane bound transcription factor peptidase, site 2)
- DNAAF1 (dynein axonemal assembly factor 1)
- S100B (S100 calcium binding protein B)
- PTPRZ1 (protein tyrosine phosphatase receptor type Z1)
- TIMP1 (TIMP metallopeptidase inhibitor 1)
- KRAS (KRas proto-oncogene, GTPase)
- CD44 (CD44 molecule (IN blood group))
- PTEN (phosphatase and tensin homolog)
- CAPS (calcyphosine)
- PTN (pleiotrophin)
- PROM1 (prominin 1)
- MARCKSL1 (MARCKS like 1)
- NF2 (NF2, moesin-ezrin-radixin like (MERLIN) tumor suppressor)
- RSPH1 (radial spoke head component 1)
- MKI67 (marker of proliferation Ki-67)
- SAMD9 (sterile alpha motif domain containing 9)
- DCX (doublecortin)
- IDH1 (isocitrate dehydrogenase (NADP(+)) 1)
- PDGFRA (platelet derived growth factor receptor alpha)
